WAY-278065
Homo sapiens, Probes & Drugs

Targets (8):
- FBXO3 (F-box protein 3): biochemical pActivity 4.8
- HTT (huntingtin): biochemical pActivity 5.0
- IMPA1 (inositol monophosphatase 1): biochemical pActivity 5.4
- KDM4E (lysine demethylase 4E): biochemical pActivity 4.4
- KMT2A (lysine methyltransferase 2A): biochemical pActivity 4.75
- MEN1 (menin 1): biochemical pActivity 4.75
- RORC (RAR related orphan receptor C): biochemical pActivity 6.18
- TP53 (tumor protein p53): biochemical pActivity 5.2
